SRSF6
Homo sapiens, miEAA, miRTarBase mature

microRNAs (11):
- hsa-miR-1-3p
- hsa-miR-186-5p
- hsa-miR-18a-5p
- hsa-miR-26b-5p
- hsa-miR-4422
- hsa-miR-4797-3p
- hsa-miR-5186
- hsa-miR-545-5p
- hsa-miR-6800-5p
- hsa-miR-6835-3p
- hsa-miR-9-3p
